Organism: Homo sapiens
Source: ChEA3, ENCODE ChIP-seq library
Content: genes bound by the factor in one ENCODE ChIP-seq experiment

Putative targets (1820):
AAAS, AARS2, ABCA11P, ABCA17P, ABCC10, ABCD1, ABCD2, ABCD4, ABCG1, ABHD10, ABHD11, ABHD2, ABITRAM, ABLIM3, ABR, ABRAXAS2, ABT1, ACAD11, ACADSB, ACBD5, ACBD6, ACOT8, ACSM3, ACTG1, ADGRD1,
ADGRF3, ADNP2, ADPRS, ADSL, AFF4, AFG3L2, AGA, AGPAT5, AHCYL2, AIMP2, AKAP10, AKAP8, AKIRIN1, AKR1A1, AKT1S1, ALDOA, ALG1, ALG10, ALG10B, ALG11, ALG13, ALG14, ALG8, ALG9, ALKBH1,
ALKBH2, ALS2, AMBRA1, AMD1, AMDHD2, AMN1, ANAPC16, ANAPC2, ANGEL1, ANGEL2, ANKMY2, ANKRD13C-DT, ANKRD2, ANKRD39, ANKS3, ANKZF1, ANP32B, ANP32E, ANTKMT, ANTXR2, ANXA2, AP1G1, AP2S1, AP4B1, APBA3,
APBB1IP, APEH, APH1A, API5, APLNR, APOBEC3A, APOBEC3B, APOOL, APPBP2, APTX, AQP10, AQR, ARF1, ARFIP2, ARFRP1, ARHGAP19, ARHGAP19-SLIT1, ARHGDIA, ARHGEF9, ARL13B, ARL6IP1, ARL8B, ARMCX3, ARPC3, ARRB2,
ART4, ARV1, ASAH2B, ASB8, ASF1A, ASH2L, ASNS, ASPH, ASTE1, ATF4, ATF6, ATF7IP2, ATG10, ATG16L1, ATG5, ATN1, ATP10D, ATP1A1, ATP5F1B, ATP5F1C, ATP5IF1, ATP5ME, ATP5MF, ATP5MF-PTCD1, ATP5PO,
ATP6V0A1, ATP6V0B, ATP6V0E1, ATP6V1H, ATP7A, ATPAF2, ATPSCKMT, ATXN3, AUP1, AURKB, B3GALT2, B3GALT4, B4GALNT1, B9D2, BABAM2, BATF2, BBS10, BBS4, BBX, BCAP29, BCAT2, BCDIN3D, BCL2A1, BCL2L2, BCL2L2-PABPN1,
BCL9, BCS1L, BECN1, BIRC5, BLOC1S1, BMS1P4, BNIP3, BOLA3, BOLA3-DT, BORA, BORCS5, BPNT1, BRD3OS, BRF2, BRMS1, BRMS1L, BRWD1, BSG, BTBD1, BTD, BTG1, BTK, BTN2A1, BTN3A1, BUB3,
BUD13, BUD23, BUD31, BYSL, C1GALT1C1, C2CD5, C3AR1, CAB39, CAB39L, CALB1, CALCOCO2, CALM2, CALN1, CALR3, CAMLG, CANT1, CAPN2, CARD6, CARS1, CASP8AP2, CBX1, CC2D1A, CC2D1B, CCAR2, CCDC117,
CCDC12, CCDC126, CCDC137, CCDC138, CCDC142, CCDC163, CCDC18, CCDC191, CCDC28A, CCDC66, CCDC77, CCDC80, CCDC86, CCDC87, CCDC9, CCDC90B, CCNB1, CCNB2, CCNT2, CCT6B, CD226, CD274, CD320, CD3D, CD63,
CD68, CD83, CDADC1, CDC23, CDC26, CDC27, CDC40, CDC42, CDK10, CDK11A, CDK2AP2, CDK5RAP1, CDK5RAP3, CDKAL1, CDKL3, CDKN1C, CDKN2AIP, CENATAC, CENPP, CENPQ, CEP152, CEP290, CEP43, CEP68, CERT1,
CES3, CFAP184, CFAP36, CFAP57, CHCHD1, CHCHD3, CHCHD5, CHCHD6, CHD4, CHD6, CHD9, CHMP1A, CHMP1B, CHMP2B, CHTOP, CHURC1, CHURC1-FNTB, CIAO2A, CIMAP1C, CKAP2L, CKAP5, CKS1B, CLASP2, CLCN7, CLDND2,
CLEC16A, CLEC7A, CLINT1, CLK1, CLPX, CLSPN, CLUHP3, CMC1, CNIH4, CNN2, CNNM2, CNOT2, CNOT4, CNOT7, CNST, COA3, COASY, COG8, COMMD1, COMMD10, COMMD9, COPS2, COPS5, COPS7A, COPZ1,
COQ10A, COQ10B, COQ4, COQ5, COQ8B, COX16, COX17, COX6B1, COX7A2, COX7C, COX8A, CPA6, CPNE1, CPSF1, CPSF2, CPSF3, CRACR2A, CRADD, CRBN, CREB3, CREB3L3, CRELD1, CREM, CRLF3, CRLS1,
CRYGS, CSAG1, CSE1L, CSF2RB, CSNK1G3, CSTF2, CSTF3, CTDSPL2, CTNNB1, CTNNBL1, CTR9, CTU2, CUEDC2, CUL4A, CUL7, CUTA, CWC27, CWF19L1, CXCL8, CYB561D1, CYB5B, CYB5D2, CYB5R4, CYP4V2, DAB1,
DAB2, DAP3, DBI, DCAF11, DCAF12, DCAF8, DCDC1, DCTN1, DCTN2, DDX19A, DDX20, DDX24, DDX27, DDX51, DENND6A, DEPTOR, DGAT1, DGAT2, DGUOK, DHDDS, DHRS1, DHX33, DHX57, DKC1, DLD,
DLGAP5, DLST, DLX1, DLX2, DMAC2, DNA2, DNAJA2, DNAJA3, DNAJB9, DNAJC11, DNAJC16, DNAJC18, DNAJC22, DNAJC24, DNASE2, DNLZ, DNMT1, DNMT3A, DNTTIP1, DOHH, DOLK, DOP1A, DPH2, DPH3, DPH7,
DPM3, DRC10, DRG2, DSCR4, DSE, DTD1, DTL, DUSP18, DYNC1I2, DYNC2LI1, DYNLL1, DYNLRB1, DYNLT2, DYSF, E2F8, EAF2, EARS2, ECE2, ECH1, ECM1, EED, EEF1AKMT1, EEF1B2, EEF1G, EEPD1,
EFL1, EGF, EID1, EIF1, EIF1AD, EIF2AK1, EIF2B1, EIF2B3, EIF2B4, EIF2D, EIF2S3, EIF3G, EIF3K, EIF3L, EIF3M, EIF4A2, EIF4EBP3, EIPR1, ELMOD3, ELOVL5, ELP1, EMC1, EMC3, EME2, EMG1,
EMP3, ENDOV, ENSA, ENY2, EP400, EPG5, EPN1, EPOR, EPRS1, ERBIN, ERI1, ERLIN2, ESCO1, ESS2, ETFA, ETS2, ETV3, EWSR1, EXD2, EXD3, EXOC6B, EXOC7, EXOC8, EXOSC10, EXPH5,
EYA3, F2RL2, F8, FAABTP, FABP5P3, FADS1, FAHD2A, FAM124B, FAM131A, FAM13A, FAM162A, FAM234B, FAM32A, FAM43A, FANCB, FANCI, FANCL, FARSA, FASTKD5, FAU, FBF1, FBXL6, FBXL9P, FBXO16, FBXO22,
FBXO24, FBXO28, FBXO31, FBXO4, FBXO6, FBXO9, FBXW10, FBXW8, FBXW9, FCGR2A, FCRLA, FER, FERMT3, FGF9, FIBP, FKBP14, FLAD1, FPGT, FPGT-TNNI3K, FUNDC2, FUT4, FYRD1, G0S2, G6PC3, GABPB2,
GADD45B, GADD45GIP1, GALK2, GALM, GARIN2, GATAD1, GBF1, GBP2, GCFC2, GCHFR, GCN1, GDAP2, GDE1, GEMIN4, GEMIN6, GEMIN8, GET1, GFER, GFI1B, GFM2, GGA1, GGA2, GINS1, GK5, GLB1,
GLIPR1, GLRX, GLYCTK, GM2A, GMNN, GNAL, GNPDA1, GNPTG, GOLGB1, GOLT1B, GORASP1, GOSR1, GOT1, GPATCH4, GPATCH8, GPCPD1, GPKOW, GPR183, GPX4, GRN, GRWD1, GSDME, GSR, GSTA4, GSTCD,
GSTK1, GTF2H3, GTF3C3, GTF3C5, GTPBP3, GTPBP4, GTPBP8, GTSE1, GTSF1, GUK1, GUSB, H2AC12, H2AC6, H2AC8, H4C16, H4C3, H4C8, HACL2, HAO2, HARS2, HAUS7, HBQ1, HCFC1R1, HDAC8, HDLBP,
HELB, HEPH, HERC1, HERPUD2, HES1, HEXA, HEXB, HIGD1A, HIGD2A, HIGD2B, HINFP, HINT1, HINT3, HLA-E, HLCS, HMGB2, HMOX2, HNMT, HNRNPA1L2, HNRNPH2, HNRNPR, HNRNPUL1, HOXC9, HPS6, HSD17B4,
HSD3B7, HSF2, HSP90AB1, HSPA4, HSPA4L, HSPA5, HSPA9, HSPE1, HSPE1-MOB4, HSPH1, HTR1E, HTT-AS, HYAL3, ICE2, ID1, IER2, IER3, IER3IP1, IFI6, IFRD1, IFRD2, IFT38, IFT56, IFT70A, IGBP1,
IK, IKBKB, IL17RA, IL17RE, IL20RB, IL2RG, IL5RA, ING4, INO80B, INO80B-WBP1, INO80D, INTS10, INTS12, INTS5, INTS7, INVS, IPO4, IPO7, IPPK, IQCC, IRAK4, IRF3, IRF9, IRS2, ISG20,
ITCH, ITFG2, ITPA, ITPR1, JAK2, JARID2, JMJD1C, JMJD4, JRK, JUN, JUND, KANSL2, KAT5, KAT6B, KAT8, KATNIP, KAZALD1, KBTBD3, KBTBD7, KCNAB2, KCTD20, KCTD7, KDELR2, KDM1B, KDM2B,
KHDC1, KHNYN, KIAA0319, KIAA0753, KIF18A, KIF20B, KIF2C, KIN, KIZ, KLHDC4, KLHL24, KLHL6, KLHL7, KNL1, KPNA2, KPNA6, KPNB1, KRI1, KRT19, KRT8, KRTCAP2, LAMP2, LAMTOR2, LAMTOR5, LANCL1,
LARP4, LARS1, LARS2, LBH, LBR, LDHA, LDLR, LENG1, LEO1, LEPROTL1, LGALS12, LGALS8-AS1, LGR4, LIAS, LIG3, LINC00200, LINC00921, LINC01446, LINC01530, LIPH, LIPT2, LMAN2, LMBR1L, LMO4, LMTK2,
LOH12CR2, LRATD2, LRRC40, LRRC46, LRRC56, LRRC58, LRRC8B, LRRIQ3, LRWD1, LSG1, LTK, LTN1, LUZP1, LY96, LYAR, LYSMD1, LYVE1, LZTFL1, MACC1, MAFF, MAGEA12, MAGEC2, MAGEH1, MAGOHB, MAN1B1,
MAN2A1, MAN2B2, MAN2C1, MAP1LC3B, MAP2K3, MAP3K1, MAP3K11, MAP4, MAP4K5, MAPK8IP3, MAPKAP1, MAPKBP1, MAPRE3, MAPT, MARCHF3, MARS1, MAT2A, MBIP, MBOAT1, MBTPS1, MBTPS2, MCEE, MCFD2, MCM5, MCM6,
MCPH1, MCRS1, MCTS1, MDH2, MED15, MED18, MED21, MED25, MED27, MED4, MED8, MEF2A, MEPCE, METAP2, METTL15, METTL16, METTL21A, METTL2A, METTL4, METTL8, MFAP1, MFN1, MFSD1, MIA2, MIB2,
MICU1, MID1IP1, MIEN1, MIMS1, MIPEP, MIPOL1, MIR106A, MIR1208, MIR126, MIR1304, MIR1307, MIR1539, MIR1908, MIR19A, MIR2110, MIR22, MIR3190, MIR3191, MIR3655, MIR3692, MIR3917, MIR3928, MIR4426, MIR4435-1, MIR4435-2,
MIR4442, MIR4515, MIR4519, MIR4657, MIR4659A, MIR4659B, MIR4738, MIR626, MIRLET7I, MKLN1, MLF1, MLKL, MLST8, MMACHC, MMP19, MMUT, MNAT1, MOB1A, MOCS2, MOGS, MON1B, MORF4L2, MORN1, MORN2, MOSPD3,
MPC1, MPZL3, MRE11, MRPL10, MRPL12, MRPL16, MRPL2, MRPL20, MRPL28, MRPL3, MRPL33, MRPL35, MRPL38, MRPL39, MRPL4, MRPL44, MRPL46, MRPL47, MRPL51, MRPL53, MRPL55, MRPS11, MRPS16, MRPS17, MRPS18C,
MRPS2, MRPS21, MRPS27, MRPS28, MRPS31, MRPS34, MRPS7, MRTO4, MT2A, MTCH1, MTCH2, MTERF2, MTF1, MTIF2, MTMR4, MTMR6, MTMR9, MTRR, MUS81, MUTYH, MYH8, MYL12B, MYLK-AS1, MYO18B, MYO19,
MYSM1, N4BP2, N4BP2L2, N4BP3, NAA20, NAA30, NAA80, NABP2, NAF1, NAPG, NAT9, NAXD, NBEAL2, NBR2, NCAPG2, NCAPH, NCEH1, NCKAP1L, NCOA5, NDC80, NDUFA1, NDUFA12, NDUFA13, NDUFA2, NDUFA9,
NDUFAB1, NDUFAF1, NDUFB11, NDUFB7, NDUFS1, NDUFS4, NDUFS5, NECAP1, NECAP2, NEDD4, NEK9, NEU1, NEURL2, NFAT5, NFE2, NFKBIB, NFX1, NHLH1, NHLRC3, NHP2, NIF3L1, NKAP, NKIRAS1, NLRP4, NME6,
NMRAL2P, NMT1, NOA1, NOAZFP, NOB1, NOC3L, NOC4L, NOL10, NOL12, NOL3, NOL8, NOL9, NOLC1, NOM1, NOP10, NOP14, NOP2, NOP53, NPLOC4, NQO1, NR0B2, NR2C1, NR2C2AP, NRBF2, NRG4,
NRROS, NSA2, NSL1, NSMCE2, NSUN3, NSUN5, NSUN6, NTHL1, NUBP1, NUCB1, NUCLEOLIN, NUDCD3, NUDT9, NUF2, NUMA1, NUP188, NUP214, NUP42, NUP58, NUP85, OAZ1, OBI1, OCIAD1, OGDH, OGFOD1,
OGFOD2, OGT, OR11H6, ORC2, ORC3, ORMDL3, OS9, OSBPL7, OSCAR, OSGIN1, OTULIN, OVCA2, OXTR, P3H1, P4HA1, P4HTM, PA2G4, PABIR3, PABPC1, PADI4, PAF1, PAFAH2, PAK1IP1, PAK6, PAPOLA,
PARL, PARP10, PBLD, PCBD1, PCBP1-AS1, PCGF6, PCID2, PCK1, PCLAF, PCMT1, PDCD11, PDCD2, PDCD6IP, PDCL, PDIA5, PDP2, PDZD9, PET117, PEX19, PEX3, PFDN4, PFDN5, PGBD4, PGPEP1, PGRMC2,
PHACTR4, PHB2, PHC3, PHF21A, PHKB, PHOSPHO2, PICALM, PIGF, PIGG, PIGH, PIGL, PIGT, PIGU, PIH1D2, PIK3CG, PIK3R4, PIP4K2C, PJA1, PKD2L2, PKIB, PLA2G4F, PLAUR, PLEKHM3, PLK4, PMM2,
PMPCB, PMVK, PNN, PNPLA4, PNPLA6, PNRC1, POC1B, POC1B-GALNT4, POC5, POFUT3, POLA2, POLD1, POLE2, POLE3, POLR1C, POLR1F, POLR2A, POLR2C, POLR2H, POLR2L, POLR3F, POLR3G, POLR3K, PON2, POP7,
POR, PPA2, PPAN, PPAN-P2RY11, PPCDC, PPIH, PPM1B, PPM1D, PPM1E, PPP1R12A, PPP1R15A, PPP1R3D, PPP1R8, PPP2CB, PPP2R3C, PPP2R5A, PPP6C, PPWD1, PRC1, PRCP, PREB, PRIM1, PRIM2, PRKAA1, PRKAB1,
PRKAB2, PRKAG1, PRKRIP1, PRPF18, PRPF31, PRPF38B, PRPSAP1, PRPSAP2, PRSS8, PRXL2B, PSMA2, PSMA4, PSMA6, PSMB4, PSMB6, PSMC5, PSMD1, PSMD13, PSMD6, PSMD7, PSMD9, PTCD1, PTDSS2, PTER, PTPN11,
PUM1, PUS3, PYCR2, PYROXD2, QARS, QPCTL, QRSL1, RAB11FIP1, RAB1A, RAB32, RAB3GAP1, RAB40C, RAB5C, RAD18, RAD23B, RAD51AP1, RAD51B, RAD51C, RAD54L, RAD9B, RANBP3L, RARA, RARS1, RARS2, RBAK,
RBBP9, RBM12, RBM14, RBM14-RBM4, RBM22, RBM28, RBM4, RBM43, RBM45, RBM48, RBM6, RBMX, RBMXL3, RBPJ, RDH13, RECQL, REPIN1, RERE, RFC1, RFC5, RFXAP, RHBDD3, RILP, RING1, RINT1,
RIOK1, RMDN1, RMND1, RNF113A, RNF138, RNF166, RNF185, RNF216, RNF216P1, RNF43, RNF6, RNF7, RNFT1, RNFT2, RNGTT, RNU11, RPAP1, RPIA, RPL11, RPL13, RPL13A, RPL13AP5, RPL14, RPL22L1, RPL26,
RPL26L1, RPL29, RPL30, RPL35, RPL36, RPL36A, RPL36A-HNRNPH2, RPL36AL, RPL38, RPL41, RPL5, RPLP0, RPN2, RPP14, RPP38, RPRD1B, RPS13, RPS15, RPS16, RPS19, RPS19BP1, RPS24, RPS26, RPS3, RPS4X,
RPS6KB2, RPS7, RPS9, RPSA, RPUSD2, RPUSD3, RPUSD4, RRAGB, RRM1, RRP1, RSF1, RSL1D1, RSPH1, RSPH3, RSRC1, RSRC2, RTL8C, RTN4IP1, RUBCN, RUSC1, RWDD2A, RWDD2B, S100Z, SAAL1, SAC3D1,
SACK1D, SACK1G, SAFB2, SAGE1, SAMHD1, SAR1B, SARNP, SAXO2, SBDSP1, SCAMP2, SCAND2P, SCD, SCFD1, SCFD2, SCLT1, SCLY, SCRN2, SDAD1, SDHAF1, SDR39U1, SDSL, SEC22B, SEC23B, SEC61A2, SECISBP2L,
SEL1L, SELENOW, SEM1, SEPHS2, SEPTIN7, SEPTIN7P2, SEPTIN7P9, SERINC1, SERINC3, SERPINI1, SESN1, SETD1A, SETD4, SETD6, SETDB1, SETX, SF3B5, SGF29, SH2D2A, SH3BGRL3, SHCBP1, SHQ1, SIKE1, SINHCAF, SIRAL1,
SIRT4, SIRT6, SIVA1, SKA1, SKA3, SLAIN2, SLC17A5, SLC1A5, SLC25A16, SLC25A32, SLC25A38, SLC25A53, SLC2A1, SLC30A5, SLC30A7, SLC35A4, SLC37A3, SLC37A4, SLC38A10, SLC38A7, SLC45A2, SLC5A3, SLC60A2, SLC7A11, SLC9B1,
SMAD6, SMARCAL1, SMC2, SMG6, SMG8, SMIM11, SMIM26, SMS, SNHG11, SNHG7, SNHG9, SNORA57, SNORD12B, SNORD17, SNORD1C, SNRPA, SNRPB, SNRPE, SNRPF, SNTB2, SNX10, SNX17, SNX19, SOCS4, SOD1,
SP140L, SP8, SPAG4, SPAG7, SPATA24, SPATA4, SPATA41, SPATS2, SPCS2, SPDYC, SPECC1, SPINK4, SPPL2A, SPRYD4, SRBD1, SREK1, SRP9, SRSF1, SRSF11, SRSF4, SRSF7, SS18L2, SSBP2, SSNA1, SSR2,
SSX1, SSX6P, ST3GAL1, STAG1, STAG3L4, STAR, STAT2, STEAP1, STIL, STK26, STK38, STMN1, STOML1, STRADA, STUB1, STX18, STX18-AS1, STX8, STYXL1, SUCLA2, SUGP1, SUMF1, SUOX, SUPT16H, SUPT5H,
SYAP1, SYCE2, SYS1-DBNDD2, SYTL1, TAB1, TACO1, TADA1, TAF13, TAF1A, TAF6, TAMM41, TATDN3, TBC1D15, TBC1D17, TBC1D19, TBC1D22A, TBCE, TBCK, TBX1, TCEA1, TCERG1, TCF12, TCIRG1, TCP11L1, TCTN1,
TEFM, TENT4B, TEP1, TERF2, TESMIN, TFAP4, TFB2M, TFCP2, TFG, TFR2, TGOLN2, THADA, THAP1, THAP7-AS1, THOC2, THRAP3, THSD1P1, THUMPD1, THYN1, TIAL1, TIMM10B, TIMM13, TIMM17B, TIMM8A, TIMM9,
TIMMDC1, TINF2, TJAP1, TK1, TLE3, TM9SF4, TMED5, TMED7, TMED7-TICAM2, TMEM101, TMEM102, TMEM106B, TMEM106C, TMEM116, TMEM138, TMEM147, TMEM14A, TMEM14B, TMEM150B, TMEM156, TMEM161A, TMEM184C, TMEM217, TMEM222, TMEM231,
TMEM33, TMEM41A, TMEM43, TMEM60, TMEM87B, TMEM94, TMT1A, TNFAIP1, TNFRSF10B, TNFRSF14, TNFRSF19, TNFRSF1A, TNFRSF8, TOE1, TOMM20, TOMM22, TOMM34, TOMM5, TOMM7, TOR1A, TOR1B, TOR2A, TOX4, TPCN2, TPGS1,
TPH2, TPK1, TPP1, TPPP3, TPR, TPRKB, TRAIP, TRAM1, TRAPPC11, TRAPPC2B, TRAPPC4, TRAPPC6B, TREX1, TRIAP1, TRIB1, TRIM21, TRIM24, TRIM44, TRIM58, TRIM68, TRIP4, TRMT13, TRMT2A, TRMT61B, TROAP,
TRPS1, TRUB1, TRUB2, TSC22D3, TSEN2, TSG101, TSPAN31, TSPAN32, TSPYL1, TTC21A, TTC23, TTC27, TTC32, TTI1, TTK, TTLL1, TTLL4, TUBA1A, TUBD1, TUBGCP6, TUT1, TVP23B, TXLNG, TXNDC12, TXNDC16,
TXNDC17, TXNDC2, TXNL1, TXNRD1, TXNRD2, TYK2, U2AF1, UBA1, UBA2, UBE2A, UBE2D2, UBE2D4, UBE2G2, UBE2I, UBE2L3, UBE2L6, UBE2S, UBE2T, UBE2V1, UBE4A, UBL5, UBL7, UBOX5, UBQLN1, UBR1,
UBR3, UBR7, UBXN2B, UBXN6, UEVLD, UGDH, UMPS, UPP1, UQCRFS1, URB2, URGCP, UROD, USE1, USF1, USP2, USP3, USP30, USP35, USP37, USP39, USP8, UTP3, UTP6, UTS2B, VAMP1,
VAMP3, VAMP4, VCP, VEGFA, VKORC1, VMA12, VPS25, VPS33A, VPS37A, VPS4B, VRK3, VTRNA1-2, VTRNA1-3, VTRNA2-1, WARS1, WASHC2A, WASHC2C, WASHC2EP, WASHC5, WBP11, WBP4, WDHD1, WDPCP, WDR11, WDR24,
WDR27, WDR3, WDR31, WDR37, WDR43, WDR45B, WDR53, WDR5B, WDR70, WDR73, WDR82, WDR83, WDTC1, WEE1, WFDC3, WRAP73, WRNIP1, XIST, XKR9, XPOT, XRCC2, XRCC3, XRN2, XRRA1, XTBD1,
YARS2, YIPF2, YIPF3, YJU2, YKT6, YRDC, YTHDC2, YY1AP1, ZBED8L, ZBTB14, ZBTB3, ZBTB40, ZBTB43, ZBTB49, ZC3H13, ZC3HC1, ZCCHC17, ZCCHC8, ZCCHC9, ZER1, ZFAND5, ZFYVE1, ZFYVE27, ZKSCAN1, ZKSCAN4,
ZMYM1, ZNF121, ZNF133, ZNF136, ZNF143, ZNF160, ZNF169, ZNF180, ZNF202, ZNF205, ZNF221, ZNF226, ZNF230, ZNF235, ZNF253, ZNF266, ZNF276, ZNF277, ZNF280C, ZNF282, ZNF284, ZNF286A, ZNF292, ZNF304, ZNF317,
ZNF331, ZNF335, ZNF33B, ZNF343, ZNF396, ZNF407, ZNF408, ZNF410, ZNF425, ZNF426, ZNF44, ZNF441, ZNF443, ZNF485, ZNF501, ZNF507, ZNF512, ZNF513, ZNF530, ZNF547, ZNF551, ZNF559-ZNF177, ZNF562, ZNF563, ZNF569,
ZNF572, ZNF573, ZNF576, ZNF585A, ZNF585B, ZNF586, ZNF587, ZNF589, ZNF593, ZNF611, ZNF614, ZNF619, ZNF627, ZNF638, ZNF644, ZNF649, ZNF653, ZNF669, ZNF678, ZNF680, ZNF681, ZNF684, ZNF689, ZNF714, ZNF726,
ZNF747, ZNF764, ZNF765, ZNF770, ZNF778, ZNF784, ZNF789, ZNF791, ZNF799, ZNF81, ZNF830, ZNF837, ZNF845, ZNF92, ZNHIT6, ZP3, ZSCAN21, ZSCAN32, ZSCAN9, ZSWIM6

Experiment (factor, cell type, genome): MAFK K562 HG19
